modulation of chemical synaptic transmission
Gallus gallus, Gene Ontology annotations

Any process that modulates the frequency or amplitude of synaptic transmission, the process of communication from a neuron to a target (neuron, muscle, or secretory cell) across a synapse. Amplitude, in this case, refers to the change in postsynaptic membrane potential due to a single instance of synaptic transmission.

Identifier: GO:0050804
Synonyms: regulation of chemical synaptic transmission; regulation of synaptic transmission
Parent terms: is a regulation of trans-synaptic signaling
Regulates: regulates chemical synaptic transmission
Child terms with annotated genes: regulation of synaptic transmission, cholinergic (3); regulation of synaptic transmission, dopaminergic (1); regulation of synaptic transmission, GABAergic (8); regulation of neurotransmitter secretion (34); regulation of synaptic plasticity (67); negative regulation of synaptic transmission (9); positive regulation of synaptic transmission (32); regulation of synaptic transmission, glutamatergic (21); regulation of synaptic transmission, glycinergic (2); modulation of excitatory postsynaptic potential (7); regulation of modification of synapse structure, modulating synaptic transmission (2); postsynaptic modulation of chemical synaptic transmission (18); presynaptic modulation of chemical synaptic transmission (31); regulation of translation at synapse, modulating synaptic transmission (3); trans-synaptic signaling, modulating synaptic transmission (12); regulation of spontaneous synaptic transmission (2); regulation of trans-synaptic signaling by BDNF, modulating synaptic transmission (2); regulation of trans-synaptic signaling by endocannabinoid, modulating synaptic transmission (1); regulation of neuromuscular synaptic transmission (1)
Aspect: biological process
Evidence codes: IBA biological aspect of ancestor; IEA electronic annotation; ISS sequence or structural similarity

Genes annotated directly (1):
- ARC (activity regulated cytoskeleton associated protein): involved in, IEA; ISS

Genes annotated directly: involved in, IBA (21):
- ABR (ABR activator of RhoGEF and GTPase)
- BDNF (brain derived neurotrophic factor)
- CPLX1 (complexin 1)
- CPLX2 (complexin 2)
- CPLX3 (complexin 3)
- CPLX4 (complexin 4)
- DLGAP1 (DLG associated protein 1)
- DLGAP4 (DLG associated protein 4)
- GRIA1 (glutamate ionotropic receptor AMPA type subunit 1)
- GRIA2 (glutamate ionotropic receptor AMPA type subunit 2)
- GRIA4 (glutamate ionotropic receptor AMPA type subunit 4)
- GRID2 (glutamate ionotropic receptor delta type subunit 2)
- GRIK1 (glutamate ionotropic receptor kainate type subunit 1)
- GRIK3 (glutamate ionotropic receptor kainate type subunit 3)
- GRIK4 (glutamate ionotropic receptor kainate type subunit 4)
- GRIN3A (glutamate ionotropic receptor NMDA type subunit 3A)
- GRIN3B (glutamate ionotropic receptor NMDA type subunit 3B)
- KBP (kainate binding protein)
- LOC769223 (complexin-3-like)
- NGF (nerve growth factor)
- NXPH3 (neurexophilin 3)

Genes annotated directly: involved in, IBA; IEA (7):
BCR BTBD9 DLGAP2 DLGAP3 LRRC4C NXPH1 PXK

Genes annotated directly: involved in, IEA (33):
- NRG3 (neuregulin 3)
- PFN2 (profilin 2)
- PLPPR4 (phospholipid phosphatase related 4)
- PTPRS (protein tyrosine phosphatase, receptor type S)
- RELN (reelin)
- VPS35 (VPS35 retromer complex component)
- EIF4EBP2 (eukaryotic translation initiation factor 4E binding protein 2)
- ADCY1 (adenylate cyclase 1)
- PAFAH1B1 (platelet activating factor acetylhydrolase 1b regulatory subunit 1)
- DGKB (diacylglycerol kinase beta)
- PARK2 (parkin RBR E3 ubiquitin protein ligase)
- GPER1 (G protein-coupled estrogen receptor 1)
- ITGB1 (integrin subunit beta 1)
- PACSIN2 (protein kinase C and casein kinase substrate in neurons 2)
- GABRR1 (gamma-aminobutyric acid type A receptor rho1 subunit)
- SLC6A6 (solute carrier family 6 member 6)
- GRIN2C (glutamate ionotropic receptor NMDA type subunit 2C)
- TNR (tenascin R)
- UBE2I (ubiquitin conjugating enzyme E2 I)
- EPHB1 (EPH receptor B1)
- PRKAR2B (protein kinase cAMP-dependent type II regulatory subunit beta)
- UBE3A (ubiquitin protein ligase E3A)
- EPHA7 (EPH receptor A7)
- FYN (FYN proto-oncogene, Src family tyrosine kinase)
- CACNA1B (calcium voltage-gated channel subunit alpha1 B)
- AKAP7 (A-kinase anchoring protein 7)
- SYNGR1 (synaptogyrin 1)
- BACE1 (beta-secretase 1)
- LRFN2 (leucine rich repeat and fibronectin type III domain containing 2)
- NPTN (neuroplastin)
- CDH11 (cadherin 11)
- RPS6KB1 (ribosomal protein S6 kinase B1)
- DGKE (diacylglycerol kinase epsilon)

Further genes annotated to more specific terms (167):
CYFIP1, CLMP, SLC4A8, NPS, CHRNA6, GUCY1A3, GRM2, YWHAH, A0A8V0XYT9, CBLN1, DVL1, GRM3, CBLN3, FMR1, CBLN2, YWHAG, CHRNA3, RIMS3, SHISA8, FXR1, PLK2, ADORA2B, PLAT, SV2B, SYT4,
LRRK2, HOMER2, MYO6, CSPG5, PREPL, SORCS3, CAMK2G, CAMK2D, STXBP5L, FBXL20, SIPA1L1, SLC6A9, C1QTNF3, CACNB4, NEURL1, CASK, SLC24A2, RGS14, RAPSN, GRM4, VPS18, CHRM2, SQSTM1, CRHR2, LGMN,
SLC8A2, HCRT, CHRD, A0A8V0ZX27, FAM107A, MCTP1, PIBPPDD4L, NETO1, NTRK2, KIF5B, GIPC1, RIMS4, GLRA3, NEUROD2, IQSEC1, SYT8, RASGRF1, PPP3R1, FBXO45, CHRNB3, COX16, EPHA4, CUX2, ABL1, NCDN,
SLC1A1, PRKCB, GRM7, SLC38A2, APP, CACNG4, FBXO2, SLC7A10, DGKI, C1QL3, C22orf39, COLQ, ACE, SHISA6, SNX14, GHSR, SYT13, RIMS1, CHRNA2, DRD2, GNAI1, PLCL2, SLITRK5, ADRA2A, ZDHHC17,
A0A8V0ZNK1, HOMER1, ATF4, C1QL1, BRAF, NSMF, PNKD, NALCN, GRM8, APBA2, LZTS1, MAPKAPK3, HIP1, SLC24A1, RAP1B, PLCL1, IGF1, CNR2, A0A8V1AB59, TRIO, LOC415414, STX1A, SLC38A1, RAB3A, CHRNA1,
NEFH, OPHN1, SYT1, OXTR, DTNBP1, NOG, SYNPO, NEFL, CACNG2, CYP46A1, CALB2, NGFR, ZDHHC12, GPR158, SV2C, GRM5, C1QL2, EPHB2, SHISA9, CHRNA4, CNRIP1, IGSF11, LGI1, PLCB1, CHRNA5,
LAMP5, A0A8V0YC00, CACNG3, PMCH, GRIN2B, CALM1, GRM1, ATAD1, ADIPOQ, RASGRF2, BEST1, SLC4A10, RIMS2, SCT, A0A8V0YDX3, MCTP2, MAP1A
